regulation of DNA binding (GO:0051101)
Drosophila melanogaster, FlyEnrichr library GO Biological Process 2018

Set type: genes annotated to a Gene Ontology biological process

Genes (9):
Hsf, Ssrp, gpp, wapl, Rbf, ttk, emc, TfIIB, Dsp1
